# fructokinase activity

Organism: Candidozyma auris
Source: Gene Ontology annotations
Aspect: molecular function
Evidence codes: IEA electronic annotation

Catalysis of the reaction: ATP + D-fructose = ADP + D-fructose 6-phosphate.

Genes annotated directly (1):
- B9J08_002566: enables, IEA

Identifier: GO:0008865
Parent terms: is a hexokinase activity
